ZNF829
Homo sapiens, miEAA, miRTarBase mature

microRNAs (43):
hsa-miR-1260b, hsa-miR-1266-5p, hsa-miR-1267, hsa-miR-1304-3p, hsa-miR-1306-5p, hsa-miR-181a-5p, hsa-miR-181b-5p, hsa-miR-181c-5p, hsa-miR-181d-5p, hsa-miR-188-3p, hsa-miR-30c-5p, hsa-miR-3194-3p, hsa-miR-335-5p, hsa-miR-3664-3p, hsa-miR-367-5p, hsa-miR-376c-3p, hsa-miR-4262, hsa-miR-4423-5p, hsa-miR-4518, hsa-miR-4772-3p, hsa-miR-498-5p, hsa-miR-532-3p, hsa-miR-548ac, hsa-miR-548ad-3p, hsa-miR-548ae-3p,
hsa-miR-548ah-3p, hsa-miR-548aj-3p, hsa-miR-548am-3p, hsa-miR-548aq-3p, hsa-miR-548bb-3p, hsa-miR-548d-3p, hsa-miR-548h-3p, hsa-miR-548j-3p, hsa-miR-548x-3p, hsa-miR-548z, hsa-miR-5691, hsa-miR-6501-5p, hsa-miR-6506-3p, hsa-miR-6736-3p, hsa-miR-6787-3p, hsa-miR-6805-3p, hsa-miR-6890-3p, hsa-miR-744-3p
